congenital afibrinogenemia
Caenorhabditis elegans, Alliance of Genome Resources disease annotations

A blood coagulation disease that is characterized by an impaired blood clotting resulting from a lack deficiency of a the fibrinogen protein (coagulation factor I).

Identifier: DOID:2236
Synonyms: afibrinogenemia; AFIBRINOGENEMIA, CONGENITAL; afibrinogenemias; Congenital Afibrinogenaemia; Congenital Afibrinogenaemias; Congenital Afibrinogenemias
Parent terms: is a autosomal recessive disease; is a physical disorder; is a hemorrhagic disease; is a Inherited Blood Coagulation Disease; is a Coagulation Protein Disorders
Evidence codes: IEA electronic annotation

Associated genes (2):
- ensh-1 (Fibrinogen C-terminal domain-containing protein): implicated via orthology, IEA based on FGG (Hsa), Fgg (Mmu)
- T15B7.1 (Fibrinogen C-terminal domain-containing protein): implicated via orthology, IEA based on FGB (Hsa), Fgg (Mmu)
